# olfactory receptor binding (GO:0031849)

Organism: Homo sapiens
Source: miEAA, GO Annotations indirect mature

microRNAs (29):
hsa-miR-3192-3p, hsa-miR-30d-3p, hsa-miR-5571-5p, hsa-miR-192-5p, hsa-miR-3680-3p, hsa-miR-452-5p, hsa-miR-4714-3p, hsa-miR-33a-5p, hsa-miR-1-5p, hsa-miR-4762-3p, hsa-miR-557, hsa-miR-30e-3p, hsa-miR-4257, hsa-miR-33b-5p, hsa-miR-129-5p, hsa-miR-30a-3p, hsa-miR-4676-3p, hsa-miR-3942-3p, hsa-miR-6847-5p, hsa-miR-6835-3p, hsa-miR-335-5p, hsa-miR-507, hsa-miR-676-5p, hsa-miR-485-3p, hsa-miR-450b-5p,
hsa-miR-539-3p, hsa-miR-330-3p, hsa-miR-892c-3p, hsa-miR-215-5p
